Organism: Escherichia coli K-12
Source: Gene Ontology annotations
Aspect: molecular function
Evidence codes: IEA electronic annotation

Genes annotated directly: enables, IEA (4):
mutL, mutS, radA, recA

GO term: ATP-dependent DNA damage sensor activity
A molecule that recognises toxic DNA structures, and initiates a signaling response, driven by ATP hydrolysis.
Identifier: GO:0140664
Synonyms: ATP-dependent DNA damage sensing activity
Parent terms: is a ATP-dependent activity, acting on DNA; is a DNA damage sensor activity
